Organism: Danio rerio
Source: Alliance of Genome Resources disease annotations
Evidence codes: IEA electronic annotation

Associated genes (2):
- stat3 (signal transducer and activator of transcription 3 (acute-phase response factor)): implicated via orthology, IEA based on STAT3 (Hsa), Stat3 (Mmu)
- il4r.1 (interleukin 4 receptor, tandem duplicate 1): implicated via orthology, IEA based on IL4R (Hsa)

Disease: autosomal dominant hyper-IgE syndrome 1 with recurrent infections
A hyper IgE syndrome that has material basis in heterozygous mutation in the STAT3 gene on chromosome 17q21.
Identifier: DOID:3261
Synonyms: autosomal dominant HIES; Buckley syndrome; HIES1; hyper IgE recurrent infection syndrome 1; hyper-IgE recurrent infection syndrome 1, autosomal dominant; hyper-IgE recurrent infection syndrome, autosomal dominant
Parent terms: is a autosomal dominant disease; is a hyper IgE syndrome
